positive regulation of spindle assembly
Bos taurus, Gene Ontology annotations

Any process that activates or increases the frequency, rate or extent of spindle assembly.

Identifier: GO:1905832
Synonyms: positive regulation of bipolar spindle biosynthesis; positive regulation of bipolar spindle formation; positive regulation of spindle biosynthesis; positive regulation of spindle formation; up regulation of bipolar spindle biosynthesis; up regulation of bipolar spindle formation
Parent terms: is a positive regulation of cytoskeleton organization; is a positive regulation of cell cycle process; is a regulation of spindle assembly; is a positive regulation of organelle assembly
Regulates: positively regulates spindle assembly
Aspect: biological process
Evidence codes: IEA electronic annotation

Genes annotated directly (3):
- DYNC1H1 (dynein cytoplasmic 1 heavy chain 1): involved in, IEA
- MAPK15 (mitogen-activated protein kinase 15): involved in, IEA
- SPAG5 (sperm associated antigen 5): involved in, IEA
